Organism: Homo sapiens
Source: Enrichr library Azimuth 2023
Set type: marker genes of a cell type
Resource: https://azimuth.hubmapconsortium.org/

Genes (9):
ADCY3, CACNB2, COL13A1, GRID2, PIP5K1B, PRKG1, REN, SLIT3, WFDC1

Set: Kidney-L2-Renin-positive Juxtaglomerular Granular
